mRNA transcription
Arabidopsis thaliana, Gene Ontology annotations

The cellular synthesis of messenger RNA (mRNA) from a DNA template.

Identifier: GO:0009299
Synonyms: cellular mRNA transcription
Parent terms: is a DNA-templated transcription; is a mRNA metabolic process
Child terms with annotated genes: mRNA transcription by RNA polymerase II (3)
Aspect: biological process
Evidence codes: IDA direct assay; IMP mutant phenotype; ISS sequence or structural similarity

Genes annotated directly (4):
- SRS7 (SHI-related sequence 7): involved in, IDA PMID:20706774
- PEP (RNA-binding KH domain-containing protein): involved in, IMP PMID:19576878
- HBI1 (basic helix-loop-helix (bHLH) DNA-binding superfamily protein): acts upstream of or within, IDA PMID:23221598
- AT3G55240 (Plant protein 1589 of unknown function): involved in, IMP PMID:38191552

Genes annotated directly: involved in, ISS (10):
LSH1, LSH10, LSH2, LSH3, LSH4, LSH5, LSH6, LSH7, LSH8, LSH9

Further genes annotated to more specific terms (3):
- ABH1 (ARM repeat superfamily protein)
- CBP20 (CAP-binding protein 20)
- NRPB1 (RNA polymerase II large subunit)
